# Fibroblast-like cells, Heart

Organism: Mus musculus
Source: singleCellBase
Tissue: Heart

Markers, PMID 29449267 (1):
- Dcn (decorin)

Papers: Single-Cell Transcriptome Analyses Reveal Endothelial cells Heterogeneity in Tumors and Changes following Antiangiogenic Treatment
